# Fructose and mannose metabolism

Organism: Mus musculus
Source: miEAA, KEGG mature

microRNAs (32):
- mmu-miR-34b-5p
- mmu-miR-1969
- mmu-miR-15a-5p
- mmu-miR-1192
- mmu-miR-335-5p
- mmu-miR-324-3p
- mmu-miR-1195
- mmu-miR-384-3p
- mmu-miR-495-3p
- mmu-miR-344d-3p
- mmu-miR-541-5p
- mmu-miR-362-3p
- mmu-miR-410-3p
- mmu-miR-466f-3p
- mmu-miR-1983
- mmu-miR-466o-3p
- mmu-miR-412-3p
- mmu-miR-181b-5p
- mmu-miR-546
- mmu-miR-466i-3p
- mmu-miR-3089-5p
- mmu-miR-149-5p
- mmu-miR-466l-3p
- mmu-miR-377-3p
- mmu-miR-136-5p
- mmu-miR-139-5p
- mmu-miR-466m-3p
- mmu-miR-329-3p
- mmu-miR-1188-5p
- mmu-miR-344e-3p
- mmu-miR-122-5p
- mmu-miR-1929-5p
